centriole assembly
Mus musculus, Gene Ontology annotations

A cellular process that results in the assembly of one or more centrioles.

Identifier: GO:0098534
Parent terms: is a microtubule organizing center organization; is a membraneless organelle assembly
Child terms with annotated genes: centriole replication (27); de novo centriole assembly (6)
Aspect: biological process
Evidence codes: IEA electronic annotation; IMP mutant phenotype; ISO sequence orthology; ISS sequence or structural similarity

Genes annotated directly (8):
- Cep85 (centrosomal protein 85): involved in, IEA; ISO
- Mcidas (multiciliate differentiation and DNA synthesis associated cell cycle protein): involved in, ISS
- E2f4 (E2F transcription factor 4): involved in, ISS
- Nup62 (nucleoporin 62): involved in, IEA; ISO
- Ccdc183 (coiled-coil domain containing 183): acts upstream of or within, IMP (part of spermatid development) PMID:37882665
- Rbm14 (RNA binding motif protein 14): involved in, IMP PMID:25385835; IEA
- Ccdc61 (coiled-coil domain containing 61): involved in, ISS; IEA; ISO
- Cpap (centrosome assembly and centriole elongation protein): acts upstream of or within, IMP PMID:24706806

Further genes annotated to more specific terms (27):
4933427D14Rik, C2cd3, Ccdc57, Ccdc78, Ccp110, Cdc20b, Cdk2, Cdk5rap2, Cep135, Cep152, Cep192, Cep295, Cep44, Cep63, Cep72, Cetn1, Cetn2, Cetn4, Cntrob, Deup1, Plk4, Poc1b, Poc5, Rttn, Sass6,
Wdr62, Wdr90
